Disease: pituitary gland disease
Species: Mus musculus
Database: Alliance of Genome Resources disease annotations
Description: An endocrine system disease that is located in the pituitary gland.
Identifier: DOID:53
Synonyms: Adenohypophyseal Disease; adenohypophyseal diseases; Anterior Pituitary Disease; anterior pituitary diseases; Hypophyseal Disorder; hypophyseal disorders
Parent terms: is a hypothalamic disease; is a endocrine system disease
Child terms with annotated genes: isolated growth hormone deficiency type IB (2); hyperpituitarism (18); inappropriate ADH syndrome (1); Pituitary Neoplasms (19); hypopituitarism (29); diabetes insipidus (24)
Evidence codes: IEA electronic annotation

Associated genes (11):
- Esr2 (estrogen receptor 2 (beta)): marker via orthology, IEA based on ESR2 (Hsa)
- Ghrh (growth hormone releasing hormone): implicated via orthology, IEA based on GHRH (Hsa)
- Gnas (GNAS complex locus): implicated via orthology, IEA based on GNAS (Hsa)
- Hnrnpk (heterogeneous nuclear ribonucleoprotein K): marker via orthology, IEA based on Hnrnpk (Rno)
- Il6st (interleukin 6 signal transducer): implicated via orthology, IEA based on Il6st (Rno)
- Men1 (multiple endocrine neoplasia 1): implicated via orthology, IEA based on MEN1 (Hsa)
- Pou1f1 (POU domain, class 1, transcription factor 1): implicated via orthology, IEA based on POU1F1 (Hsa)
- Prkca (protein kinase C, alpha): implicated via orthology, IEA based on PRKCA (Hsa)
- Pttg1 (pituitary tumor-transforming gene 1): implicated via orthology, IEA based on Pttg1 (Rno)
- Rb1 (RB transcriptional corepressor 1): marker via orthology, IEA based on Rb1 (Rno)
- Srsf1 (serine and arginine-rich splicing factor 1): marker via orthology, IEA based on SRSF1 (Hsa)

Further genes annotated to more specific terms (84):
- Grk2 (G protein-coupled receptor kinase 2)
- Spag17 (sperm associated antigen 17)
- Btk (Bruton agammaglobulinemia tyrosine kinase)
- Hsd3b1 (hydroxy-delta-5-steroid dehydrogenase, 3 beta- and steroid delta-isomerase 1)
- Abcc3 (ATP-binding cassette, sub-family C member 3)
- Ghrhr (growth hormone releasing hormone receptor)
- Robo1 (roundabout guidance receptor 1)
- Avp (arginine vasopressin)
- Wfs1 (wolframin ER transmembrane glycoprotein)
- Mthfr (methylenetetrahydrofolate reductase)
- Aqp2 (aquaporin 2)
- Egfr (epidermal growth factor receptor)
- Cebpd (CCAAT/enhancer binding protein delta)
- Gh (growth hormone)
- Igfals (insulin-like growth factor binding protein, acid labile subunit)
- Stim1 (stromal interaction molecule 1)
- Prps1l3 (phosphoribosyl pyrophosphate synthetase 1-like 3)
- Lhx3 (LIM homeobox protein 3)
- Hsd3b2 (hydroxy-delta-5-steroid dehydrogenase, 3 beta- and steroid delta-isomerase 2)
- Sdha (succinate dehydrogenase complex, subunit A, flavoprotein (Fp))
- Srd5a1 (steroid 5 alpha-reductase 1)
- Bmp4 (bone morphogenetic protein 4)
- Drd2 (dopamine receptor D2)
- Aqp3 (aquaporin 3)
- Avpr2 (arginine vasopressin receptor 2)
- Slc4a4 (solute carrier family 4 (anion exchanger), member 4)
- Magel2 (MAGE family member L2)
- Hpgd (hydroxyprostaglandin dehydrogenase 15 (NAD))
- Prop1 (paired like homeodomain factor 1)
- Lhx4 (LIM homeobox protein 4)
- Dnmt3a (DNA methyltransferase 3A)
- Usp8 (ubiquitin specific peptidase 8)
- Hsd3b3 (hydroxy-delta-5-steroid dehydrogenase, 3 beta- and steroid delta-isomerase 3)
- Dna2 (DNA replication helicase/nuclease 2)
- Ghsr (growth hormone secretagogue receptor)
- Otx2 (orthodenticle homeobox 2)
- Hsd3b6 (hydroxy-delta-5-steroid dehydrogenase, 3 beta- and steroid delta-isomerase 6)
- Prps1 (phosphoribosyl pyrophosphate synthetase 1)
- Srd5a2 (steroid 5 alpha-reductase 2)
- Gpr101 (G protein-coupled receptor 101)
- Prps2 (phosphoribosyl pyrophosphate synthetase 2)
- Gdnf (glial cell line derived neurotrophic factor)
- Cyfip1 (cytoplasmic FMR1 interacting protein 1)
- Scg5 (secretogranin V)
- Scnn1a (sodium channel, nonvoltage-gated 1 alpha)
- Uox (urate oxidase)
- Gpc3 (glypican 3)
- Avpr1b (arginine vasopressin receptor 1B)
- Sox1 (SRY (sex determining region Y)-box 1)
- Bglap (bone gamma carboxyglutamate protein)
- Pgr (progesterone receptor)
- Bglap3 (bone gamma-carboxyglutamate protein 3)
- Cisd2 (CDGSH iron sulfur domain 2)
- Sirt1 (sirtuin 1)
- Rnpc3 (RNA-binding region (RNP1, RRM) containing 3)
- Tbx19 (T-box 19)
- Hid1 (HID1 domain containing)
- Grn (granulin)
- Smpd3 (sphingomyelin phosphodiesterase 3, neutral)
- Sox3 (SRY (sex determining region Y)-box 3)
- Hesx1 (homeobox gene expressed in ES cells)
- Gli2 (GLI-Kruppel family member GLI2)
- Prps1l1 (phosphoribosyl pyrophosphate synthetase 1-like 1)
- Eif2s3x (eukaryotic translation initiation factor 2, subunit 3, structural gene X-linked)
- Myc (Myc proto-oncogene, bHLH transcription factor)
- Tg (thyroglobulin)
- Bglap2 (bone gamma-carboxyglutamate protein 2)
- Has2 (hyaluronan synthase 2)
- Ptgs2 (prostaglandin-endoperoxide synthase 2)
- Clcnka (chloride channel, voltage-sensitive Ka)
- Prl (prolactin)
- Cdkn1b (cyclin dependent kinase inhibitor 1B)
- Cdkn1a (cyclin dependent kinase inhibitor 1A)
- Mapt (microtubule-associated protein tau)
- Prlr (prolactin receptor)
- Slc6a3 (solute carrier family 6 (neurotransmitter transporter, dopamine), member 3)
- Cdh23 (cadherin related 23 (otocadherin))
- Aip (aryl-hydrocarbon receptor-interacting protein)
- Npy5r (neuropeptide Y receptor Y5)
- Ghr (growth hormone receptor)
- Th (tyrosine hydroxylase)
- Rnf40 (ring finger protein 40)
- Eif2s3y (eukaryotic translation initiation factor 2, subunit 3, structural gene Y-linked)
- mt-Nd1 (NADH dehydrogenase 1, mitochondrial)
